# McLeod syndrome

Organism: Xenopus laevis
Source: Alliance of Genome Resources disease annotations
Evidence codes: IEA electronic annotation

A neuroacanthocytosis characterized by absence of red blood cell Kx antigen, weak expression of Kell red blood cell antigens, acanthocytosis, compensated hemolysis, and involuntary movements that has material basis in mutation in XK on chromosome Xp21.1.

Associated genes (1):
- xk.L (X-linked Kx blood group antigen, Kell and VPS13A binding protein L homeolog): implicated via orthology, IEA based on XK (Hsa)

Identifier: DOID:0112107
Synonyms: MCLDS; McLeod neuroacanthocytosis syndrome; McLeod phenotype; McLeod syndrome with chronic granulomatous disease; McLeod syndrome with or without chronic granulomatous disease; Neuroacanthocytosis, McLeod Type
Parent terms: is a X-linked monogenic disease; is a neuroacanthocytosis
